compound 2e [PMID: 31900320]
Homo sapiens, Probes & Drugs

Targets (4):
- ACACB (acetyl-CoA carboxylase beta): inhibitor; biochemical pActivity 8.72
- CYP2C19 (cytochrome P450 family 2 subfamily C member 19): biochemical pActivity 4.75
- CYP2C9 (cytochrome P450 family 2 subfamily C member 9): biochemical pActivity 4.89
- ACACA (acetyl-CoA carboxylase alpha): biochemical pActivity 5.71
